GO term: glycine metabolic process
Species: Candida dubliniensis CD36
Database: Gene Ontology annotations
Description: The chemical reactions and pathways involving glycine, aminoethanoic acid.
Identifier: GO:0006544
Synonyms: glycine metabolism
Parent terms: is a proteinogenic amino acid metabolic process
Child terms with annotated genes: glycine biosynthetic process (3); glycine catabolic process (3)
Aspect: biological process
Evidence codes: IEA electronic annotation

Genes annotated directly (1):
- GCV2 (glycine decarboxylase subunit P): acts upstream of or within, IEA

Further genes annotated to more specific terms (5):
- DFR1 (dihydrofolate reductase)
- GCV1 (glycine decarboxylase subunit T)
- GCV3 (glycine decarboxylase subunit H)
- SHM1 (glycine hydroxymethyltransferase)
- SHM2 (glycine hydroxymethyltransferase)
